Organism: Homo sapiens
Source: Enrichr library Rare Diseases GeneRIF ARCHS4 Predictions
Set type: genes associated with a disease
Resource: https://www.ncbi.nlm.nih.gov/gene/about-generif

Genes (200):
ABLIM2, ABRA, AC013461.1, ACTA1, ACTN2, ACTN3, ADPRHL1, ADSS1, AGL, ALPK3, AMPD1, ANKRD2, ANKRD23, ANKRD52, APOBEC2, ARHGEF17, ASB10, ASB2, ASB5, ATP2A1, ATP2A2, BIN1, BTBD1, C10orf71, CA3,
CACNA1S, CACNB1, CACNG1, CALML6, CAND2, CAP2, CASQ1, CAV3, CAVIN4, CDC42BPB, CFL2, CH17-472G23.4, CHRND, CKM, CKMT2, CLIC5, CLTCL1, CMYA5, COL5A1, COQ8A, CORO6, COX6A2, CSRP3, DAG1, DCAF6,
DES, DHRS7C, DUSP13B, DUSP29, ENO3, FBP2, FBXO32, FBXO40, FHL1, FHL3, FITM1, FXYD1, FYCO1, GPC1, GYS1, HDLBP, HJV, HSPB2, HSPB2-C11orf52, HSPB6, HSPB8, ITGA7, JPH1, JPH2, KCNJ12,
KIF13A, KIF1C, KLHL31, KLHL38, KLHL40, KLHL41, LAMB2, LAMC1, LDB3, LMOD2, LRRC14B, LRRC20, LRRC39, MAP4, MAST2, MB, MFN2, MPRIP, MYADML2, MYBPC1, MYBPC2, MYF6, MYH1, MYH2, MYL1,
MYL11, MYLK2, MYO18A, MYO18B, MYOM1, MYOM2, MYOM3, MYOT, MYOZ1, MYPN, NDST1, NEB, NFE2L1, NFIX, NRAP, NT5C1A, OBSCN, OGDH, OPTN, PACSIN3, PDE4DIP, PDLIM3, PEBP4, PERM1, PFKM,
PGAM2, PGM1, PHKA1, PLPP7, PPDPFL, PPP1R3A, PPP1R3C, PRKACA, PRKAG3, PROB1, PYGM, RBM24, RP11-766F14.2, RPL3L, RPL7P3, RTN2, RUSC2, RYR1, SAMD4A, SCN4A, SEMA6C, SETD7, SGCA, SGCG, SH3BGR,
SH3PXD2A, SHISA4, SLC12A4, SLC20A2, SLC25A4, SLN, SMCO1, SMPX, SMTNL1, SMTNL2, SMYD1, SNTA1, SPEG, SRL, SRPK3, STAC3, STYXL2, SVIL, SYNM, SYNPO, SYNPO2L, SYPL2, TACC2, TBX15, TCAP,
TCEA3, TEAD1, TMEM38A, TMEM52, TMOD4, TNNC1, TNNC2, TNNI1, TNNI2, TNNT1, TNNT3, TOM1L2, TPM2, TRDN, TRIM54, TSPAN9, TTN, TXLNB, UCP3, UNC45B, USP13, VGLL2, XIRP2, YIPF7, ZBTB47

Gene set: Multiple congenital contractures
